Compound: WAY-322757
Species: Homo sapiens
Database: Probes & Drugs

Targets (13):
- AMPC: biochemical pActivity 5.15
- CASP7 (caspase 7): biochemical pActivity 5.3
- MAPT (microtubule associated protein tau): biochemical pActivity 4.95
- ALOX15 (arachidonate 15-lipoxygenase): biochemical pActivity 4.9
- KDM4E (lysine demethylase 4E): biochemical pActivity 4.8
- CASP1 (caspase 1): biochemical pActivity 5.0
- MAPK1 (mitogen-activated protein kinase 1): biochemical pActivity 4.4
- POLB (DNA polymerase beta): biochemical pActivity 4.5
- HSD17B10 (hydroxysteroid 17-beta dehydrogenase 10): biochemical pActivity 5.0
- TSHR (thyroid stimulating hormone receptor): biochemical pActivity 4.4
- LEF: biochemical pActivity 5.4
- HPGD (15-hydroxyprostaglandin dehydrogenase): biochemical pActivity 4.55
- ALDH1A1 (aldehyde dehydrogenase 1 family member A1): biochemical pActivity 4.7
